Organism: Bos taurus
Source: Gene Ontology annotations
Aspect: molecular function
Evidence codes: IEA electronic annotation; ISS sequence or structural similarity

Genes annotated directly (1):
- SLC35A5 (solute carrier family 35 member A5): enables, IEA; ISS

Genes annotated directly: enables, IEA (5):
SLC35A1, SLC35A2, SLC35A3, SLC35A4, SLC35D1

Further genes annotated to more specific terms (3):
- SLC35B1 (solute carrier family 35 member B1)
- SLC35B4 (solute carrier family 35 member B4)
- SLC35D3 (solute carrier family 35 member D3)

GO term: pyrimidine nucleotide-sugar transmembrane transporter activity
Enables the transfer of a pyrimidine nucleotide-sugar from one side of a membrane to the other. Pyrimidine nucleotide-sugars are pyrimidine nucleotides in glycosidic linkage with a monosaccharide or monosaccharide derivative.
Identifier: GO:0015165
Parent terms: is a nucleotide-sugar transmembrane transporter activity
Child terms with annotated genes: CMP-N-acetylneuraminate transmembrane transporter activity (1); UDP-galactose transmembrane transporter activity (3); UDP-glucose transmembrane transporter activity (2); UDP-glucuronate transmembrane transporter activity (1); UDP-N-acetylglucosamine transmembrane transporter activity (2); UDP-N-acetylgalactosamine transmembrane transporter activity (1); UDP-xylose transmembrane transporter activity (1)
